Diamond-Blackfan anemia 16
Rattus norvegicus, Rat Genome Database disease ontology annotations

A Diamond-Blackfan anemia that has material basis in heterozygous mutation in the RPL27 gene on chromosome 17q21.31.

Identifier: DOID:0111893
Synonyms: DBA16; RPL27-RELATED CONDITION; RPL27-related Diamond-Blackfan anemia
Parent terms: is a autosomal dominant disease; is a Diamond-Blackfan anemia
Evidence codes: ISO sequence orthology

Genes annotated directly (1):
- Rpl27 (ribosomal protein L27): ISO from OMIM; ISO from ClinVar PMID:25741868
